GO term: phospholipase activator activity
Species: Rattus norvegicus
Database: Gene Ontology annotations
Description: Binds to and increases the activity of a phospholipase, an enzyme that catalyzes of the hydrolysis of a glycerophospholipid.
Identifier: GO:0016004
Parent terms: is a lipase activator activity
Child terms with annotated genes: phospholipase A2 activator activity (2); phospholipase C activator activity (4); phospholipase D activator activity (3)
Aspect: molecular function
Evidence codes: IBA biological aspect of ancestor; IDA direct assay; IEA electronic annotation; ISO sequence orthology; ISS sequence or structural similarity

Genes annotated directly (7):
- Apoc2 (apolipoprotein C2): enables, IBA; ISO
- Btk (Bruton tyrosine kinase): enables, IEA; ISO
- Ccl12 (C-C motif chemokine ligand 12): enables, IEA
- Ccl3 (C-C motif chemokine ligand 3): enables, ISS; ISO
- Fyn (FYN proto-oncogene, Src family tyrosine kinase): enables, IEA; ISO
- Gm2a (ganglioside GM2 activator): enables, IDA PMID:9770472
- Gnb1 (G protein subunit beta 1): enables, ISS

Genes annotated directly: enables, ISO (5):
- Arhgap6 (Rho GTPase activating protein 6)
- Ccl5 (C-C motif chemokine ligand 5)
- Lck (LCK proto-oncogene, Src family tyrosine kinase)
- Pdpk1 (3-phosphoinositide dependent protein kinase-1)
- Src (SRC proto-oncogene, non-receptor tyrosine kinase)

Further genes annotated to more specific terms (9):
Arf1 Arf4 Arl1 Casp3 Dlc1 Hras Pdgfra Pdgfrb Plaa
